GO term: negative regulation of smooth muscle cell proliferation
Species: Gallus gallus
Database: Gene Ontology annotations
Description: Any process that stops, prevents or reduces the rate or extent of smooth muscle cell proliferation.
Identifier: GO:0048662
Synonyms: down regulation of smooth muscle cell proliferation; down-regulation of smooth muscle cell proliferation; downregulation of smooth muscle cell proliferation; negative regulation of SMC proliferation
Parent terms: is a negative regulation of cell population proliferation; is a regulation of smooth muscle cell proliferation
Regulates: negatively regulates smooth muscle cell proliferation
Child terms with annotated genes: negative regulation of vascular associated smooth muscle cell proliferation (9)
Aspect: biological process
Evidence codes: IEA electronic annotation

Genes annotated directly: involved in, IEA (10):
- TRIB1 (tribbles pseudokinase 1)
- IL12A (interleukin 12A)
- IL12B (interleukin 12B)
- BMPR2 (bone morphogenetic protein receptor type 2)
- INFG (interferon gamma)
- TNFAIP3 (TNF alpha induced protein 3)
- A0A8V0XYB6
- HMOX1 (heme oxygenase 1)
- IGFBP5 (insulin like growth factor binding protein 5)
- BMP2 (bone morphogenetic protein 2)

Further genes annotated to more specific terms (9):
- ADIPOQ (adiponectin, C1Q and collagen domain containing)
- CDKN1B (cyclin dependent kinase inhibitor 1B)
- GPER1 (G protein-coupled estrogen receptor 1)
- IL10 (interleukin 10)
- MEF2C (myocyte enhancer factor 2C)
- PDCD4 (programmed cell death 4)
- PTEN (phosphatase and tensin homolog)
- SOD2 (superoxide dismutase 2, mitochondrial)
- TGFB3 (transforming growth factor beta 3)
